# inviable aseptate mononucleate vegetative cell

Organism: Schizosaccharomyces pombe
Source: PomBase single-locus phenotype annotations

A cell phenotype in which a cell is inviable and contains one nucleus and no septum.

Genes whose perturbation gives this phenotype (2):
- spp1 (DNA primase catalytic subunit Spp1): pri1-13 (unknown, Not assayed or wild type, microscopy) PMID:15507118
- top3 (DNA topoisomerase III): top3delta (deletion, microscopy) PMID:10497270

Further genes annotated to more specific terms (49):
arc1, cdc1, cdc10, cdc13, cdc14, cdc16, cdc18, cdc2, cdc20, cdc23, cdc25, cdc27, cdc28, cdc45, cdc5, cdc6, crm1, cut15, cut2, cut23, cut9, cwf15, dfp1, dpb2, hsk1,
imp1, mcl1, mcm2, mcm4, mcm5, mcm6, mcm7, mis4, nap1, nda3, orc1, orc2, orc4, orc5, pob1, pol1, prp12, sds21, sfh1, smc6, spb70, srk1, tif1, ubc11

Identifier: FYPO:0003763
Synonyms: inviable aseptate mononucleate cell during vegetative growth; inviable mononucleate aseptate vegetative cell; inviable unseptated mononucleate vegetative cell; lethal; aseptate mononucleate vegetative cell
Parent terms: is a aseptate mononucleate vegetative cell; is a inviable aseptate vegetative cell; is a inviable mononucleate vegetative cell
Child terms with annotated genes: inviable elongated mononucleate aseptate cell (46); inviable aseptate mononucleate vegetative cell, normal cell length (3); inviable after spore germination, single or double cell division, arrest with aseptate mononucleate cell (1); inviable mononucleate aseptate cell with cell cycle arrest at mitotic G2/M phase transition (10)
